Organism: Mus musculus
Source: miEAA, GO Annotations indirect mature

microRNAs (12):
- mmu-miR-466f-3p
- mmu-miR-3069-3p
- mmu-miR-5106
- mmu-miR-17-5p
- mmu-miR-669c-3p
- mmu-miR-742-3p
- mmu-miR-337-3p
- mmu-miR-467f
- mmu-miR-3089-5p
- mmu-miR-6970-3p
- mmu-miR-1901
- mmu-miR-466q

microRNA set: 8-oxo-dGDP phosphatase activity (GO:0044715)
